cysteinyl leukotriene receptor activity
Mus musculus, Gene Ontology annotations

Combining with a cysteinyl leukotriene to initiate a change in cell activity. Cysteinyl leukotrienes are leukotrienes that contain a peptide group based on cysteine.

Identifier: GO:0001631
Synonyms: CysLT receptor
Parent terms: is a leukotriene receptor activity
Aspect: molecular function
Evidence codes: IBA biological aspect of ancestor; IDA direct assay

Genes annotated directly (2):
- Cysltr2 (cysteinyl leukotriene receptor 2): enables, IDA PMID:11591709; IDA PMID:11854273; IBA
- Cysltr1 (cysteinyl leukotriene receptor 1): enables, IBA
